Organism: Homo sapiens
Source: Harmonizome dataset GeneSigDB Published Gene Signatures
Set type: PubMedID
Association: gene-PubMedID associations by PubMedID of publication reporting gene signature
Measurement: association by data aggregation

Genes (84):
- ADAM19 (ADAM metallopeptidase domain 19)
- ADAMTS9 (ADAM metallopeptidase with thrombospondin type 1 motif 9)
- AMOTL1 (angiomotin like 1)
- ANGPT2 (angiopoietin 2)
- ANOS1 (anosmin 1)
- C1QTNF1 (C1q and TNF related 1)
- C1R (complement C1r)
- C3 (complement C3)
- CCL19 (C-C motif chemokine ligand 19)
- CCL20 (C-C motif chemokine ligand 20)
- CCL22 (C-C motif chemokine ligand 22)
- CCL24 (C-C motif chemokine ligand 24)
- CCL26 (C-C motif chemokine ligand 26)
- CD151 (CD151 molecule (Raph blood group))
- CD200 (CD200 molecule)
- CD40LG (CD40 ligand)
- CDH11 (cadherin 11)
- CDH3 (cadherin 3)
- CHPF (chondroitin polymerizing factor)
- CLEC4G (C-type lectin domain family 4 member G)
- CLU (clusterin)
- COL15A1 (collagen type XV alpha 1 chain)
- COL23A1 (collagen type XXIII alpha 1 chain)
- COL27A1 (collagen type XXVII alpha 1 chain)
- COL6A1 (collagen type VI alpha 1 chain)
- COL6A2 (collagen type VI alpha 2 chain)
- CR2 (complement C3d receptor 2)
- CTSH (cathepsin H)
- CXCL13 (C-X-C motif chemokine ligand 13)
- CXCL14 (C-X-C motif chemokine ligand 14)
- EFEMP2 (EGF-like fibulin extracellular matrix protein 2)
- EFNB2 (ephrin B2)
- ENG (endoglin)
- EPAS1 (endothelial PAS domain protein 1)
- EPHA2 (EPH receptor A2)
- FCAMR (Fc alpha and mu receptor)
- FGF11 (fibroblast growth factor 11)
- FNDC1 (fibronectin type III domain containing 1)
- FOXF1 (forkhead box F1)
- GAS6 (growth arrest specific 6)
- GJA1 (gap junction protein alpha 1)
- GJA4 (gap junction protein alpha 4)
- GP1BA (glycoprotein Ib platelet subunit alpha)
- HS3ST1 (heparan sulfate-glucosamine 3-sulfotransferase 1)
- IGHM (immunoglobulin heavy constant mu)
- IGKC (immunoglobulin kappa constant)
- IGLC2 (immunoglobulin lambda constant 2)
- IGSF3 (immunoglobulin superfamily member 3)
- IL4 (interleukin 4)
- ITGA5 (integrin subunit alpha 5)
- ITGAX (integrin subunit alpha X)
- ITM2C (integral membrane protein 2C)
- L1CAM (L1 cell adhesion molecule)
- LAD1 (ladinin 1)
- LAMB2 (laminin subunit beta 2)
- LAMC2 (laminin subunit gamma 2)
- LIF (LIF interleukin 6 family cytokine)
- MAL (mal, T cell differentiation protein (MAL blood group))
- MME (membrane metalloendopeptidase)
- MMP1 (matrix metallopeptidase 1)
- MMP12 (matrix metallopeptidase 12)
- NFATC1 (nuclear factor of activated T cells 1)
- OSMR (oncostatin M receptor)
- PCDH17 (protocadherin 17)
- PCOLCE (procollagen C-endopeptidase enhancer)
- PDCD1 (programmed cell death 1)
- PGF (placental growth factor)
- PIM2 (Pim-2 proto-oncogene, serine/threonine kinase)
- SDC1 (syndecan 1)
- SELP (selectin P)
- SERPINF1 (serpin family F member 1)
- SERPINH1 (serpin family H member 1)
- SPIB (Spi-B transcription factor)
- TCF3 (transcription factor 3)
- TGFB1 (transforming growth factor beta 1)
- TGFB3 (transforming growth factor beta 3)
- THBD (thrombomodulin)
- THY1 (Thy-1 cell surface antigen)
- TIMP1 (TIMP metallopeptidase inhibitor 1)
- TNFRSF17 (TNF receptor superfamily member 17)
- VAV2 (vav guanine nucleotide exchange factor 2)
- VCAM1 (vascular cell adhesion molecule 1)
- VTN (vitronectin)
- VWA1 (von Willebrand factor A domain containing 1)

Gene set: 17284527-Table2
Study: PMID:17284527
Link: http://genesigdb.org/genesigdb/signaturedetail.jsp?signatureId=17284527-Table2
